Phenotype: cardiac fibrosis
Species: Rattus norvegicus
Database: Rat Genome Database, Mammalian Phenotype annotations
Description: formation of fibrous tissue within the heart often resulting from inflammation or injury
Identifier: MP:0003141
Parent terms: is a abnormal heart morphology
Child terms with annotated genes: cardiac interstitial fibrosis (3)

Genes whose perturbation gives this phenotype (1):
- Myh7b (myosin heavy chain 7B): PMID:32207065

Further genes annotated to more specific terms (3):
Dmd, Zbtb16, Ubd
